Organism: Homo sapiens
Source: Enrichr library Rummagene kinases
Set type: gene sets mined from supplementary tables of open-access papers
Resource: https://rummagene.com/

Genes (54):
- ALDH5A1 (aldehyde dehydrogenase 5 family member A1)
- APEH (acylaminoacyl-peptide hydrolase)
- ASPSCR1 (ASPSCR1 tether for SLC2A4, UBX domain containing)
- ATP5PB (ATP synthase peripheral stalk-membrane subunit b)
- BBX (BBX high mobility group box domain containing)
- CA5B (carbonic anhydrase 5B)
- CABLES1 (Cdk5 and Abl enzyme substrate 1)
- CCDC80 (coiled-coil domain containing 80)
- CCNYL1 (cyclin Y like 1)
- CCNYL2 (cyclin Y like 2 (pseudogene))
- CCNYL3 (cyclin Y like 3 (pseudogene))
- CDX2 (caudal type homeobox 2)
- COX7A2L (cytochrome c oxidase subunit 7A2 like)
- CYRIA (CYFIP related Rac1 interactor A)
- DLC1 (DLC1 Rho GTPase activating protein)
- DNMT3A (DNA methyltransferase 3 alpha)
- DYNC1LI2 (dynein cytoplasmic 1 light intermediate chain 2)
- ERCC6L (ERCC excision repair 6 like DNA helicase)
- FLYWCH2 (FLYWCH family member 2)
- FXYD3 (FXYD domain containing ion transport regulator 3)
- GPR161 (G protein-coupled receptor 161)
- GREB1L (GREB1 like retinoic acid receptor coactivator)
- INPP4A (inositol polyphosphate-4-phosphatase type I A)
- INSIG2 (insulin induced gene 2)
- KCNK1 (potassium two pore domain channel subfamily K member 1)
- MAPK4 (mitogen-activated protein kinase 4)
- MID2 (midline 2)
- MOB1A (MOB kinase activator 1A)
- MTAP (methylthioadenosine phosphorylase)
- MUC13 (mucin 13, cell surface associated)
- NAGS (N-acetylglutamate synthase)
- PCYT1A (phosphate cytidylyltransferase 1A, choline)
- PDE10A (phosphodiesterase 10A)
- PPP1R21 (protein phosphatase 1 regulatory subunit 21)
- PRDM1 (PR/SET domain 1)
- PRPF38B (pre-mRNA processing factor 38B)
- PTPN4 (protein tyrosine phosphatase non-receptor type 4)
- PTPRG (protein tyrosine phosphatase receptor type G)
- RORA (RAR related orphan receptor A)
- RUSC2 (RUN and SH3 domain containing 2)
- SETBP1 (SET binding protein 1)
- SLC22A3 (solute carrier family 22 member 3)
- SMG1 (SMG1 nonsense mediated mRNA decay associated PI3K related kinase)
- SMIM12 (small integral membrane protein 12)
- SNED1 (sushi, nidogen and EGF like domains 1)
- SVEP1 (sushi, von Willebrand factor type A, EGF and pentraxin domain containing 1)
- SVIP (small VCP interacting protein)
- SYNJ2 (synaptojanin 2)
- TGS1 (trimethylguanosine synthase 1)
- TMEM167A (transmembrane protein 167A)
- TMEM67 (transmembrane protein 67)
- TOB2 (transducer of ERBB2, 2)
- WDR37 (WD repeat domain 37)
- XPR1 (xenotropic and polytropic retrovirus receptor 1)

Gene list: PMC7825356-8844261.f3.docx-72-MAP3K9 MAP3K9
Study: PMC7825356
